Disease: EBV-induced lymphoproliferative disease due to CTPS1 deficiency
Species: Homo sapiens
Database: Orphanet rare diseases and associated genes
Description: A rare primary immunodeficiency disorder due to impaired capacity of activated T- and B-cells to proliferate in response to antigen receptor-mediated activation characterized by early-onset, severe, persistent and/or recurrent viral infections due to Epstein-Barr virus (EBV) and Varicella Zoster virus (VZV, including generalized varicella), as well as recurrent sino-pulmonary bacterial infections due to encapsulated pathogens.
Identifier: ORPHA:420573
Parent terms: is a Inherited cancer-predisposing lymphoproliferative syndrome; is a Immune dysregulation disease with immunodeficiency associated with EBV susceptibility; is a T+ B+ severe combined immunodeficiency

Associated genes (1):
- CTPS1 (CTP synthase 1): disease-causing germline mutation(s) (loss of function), PMID:24870241
